Organism: Xenopus laevis
Source: Alliance of Genome Resources disease annotations
Evidence codes: IEA electronic annotation

Associated genes (1):
- dnah11.L (dynein axonemal heavy chain 11 L homeolog): implicated via orthology, IEA based on DNAH11 (Hsa)

Disease: primary ciliary dyskinesia 7
A primary ciliary dyskinesia that is characterized by autosomal recessive inheritance with chronic respiratory infections, chronic sinusitis, recurrent bronchitis, and pneumonia beginning in infancy or early childhood and has material basis in mutation in the DNAH11 gene on chromosome 7p21.
Identifier: DOID:0110605
Synonyms: CILD7; DNAH11-RELATED CONDITION; primary ciliary dyskinesia 7 with or without situs inversus
Parent terms: is a primary ciliary dyskinesia
